microRNA set: Shigellosis
Species: Homo sapiens
Database: miEAA, miRPathDB KEGG mature

microRNAs (43):
hsa-miR-668-3p hsa-miR-3944-5p hsa-miR-5588-5p hsa-miR-223-3p hsa-miR-9-3p hsa-miR-148a-3p hsa-miR-626 hsa-miR-19a-3p hsa-miR-4320 hsa-miR-29a-3p hsa-miR-200b-3p hsa-miR-451a hsa-miR-450a-2-3p hsa-miR-6876-3p hsa-miR-135a-5p hsa-miR-5572 hsa-miR-2467-5p hsa-miR-3677-5p hsa-miR-200c-3p hsa-miR-1178-3p hsa-let-7b-5p hsa-miR-195-5p hsa-miR-125a-5p hsa-miR-33a-5p hsa-miR-126-3p
hsa-miR-550a-3p hsa-miR-320b hsa-miR-4697-3p hsa-miR-4799-3p hsa-miR-34a-5p hsa-miR-1-3p hsa-miR-15a-5p hsa-miR-144-5p hsa-miR-138-5p hsa-miR-4260 hsa-miR-214-3p hsa-miR-124-3p hsa-miR-203a-3p hsa-miR-4720-5p hsa-miR-4999-5p hsa-miR-146a-5p hsa-miR-33b-5p hsa-miR-3134
